Organism: Mus musculus
Source: Enrichr library miRTarBase 2017
Set type: experimentally supported targets of a microRNA
Resource: http://mirtarbase.mbc.nctu.edu.tw/

Genes (19):
- Cxcr2 (C-X-C motif chemokine receptor 2)
- Thap2 (THAP domain containing, apoptosis associated protein 2)
- Atp5mc3 (ATP synthase membrane subunit c locus 3)
- Fzd5 (frizzled class receptor 5)
- Smim17 (small integral membrane protein 17)
- Mkrn2 (makorin, ring finger protein, 2)
- Pcdhb4 (protocadherin beta 4)
- Ttyh1 (tweety family member 1)
- Lsm6 (LSM6 homolog, U6 small nuclear RNA and mRNA degradation associated)
- Cblb (Cbl proto-oncogene b)
- Fhip2b (FHF complex subunit HOOK interacting protein 2B)
- Epha4 (Eph receptor A4)
- Mideas (mitotic deacetylase associated SANT domain protein)
- Lifr (LIF receptor alpha)
- Sox11 (SRY (sex determining region Y)-box 11)
- Slco5a1 (solute carrier organic anion transporter family, member 5A1)
- Tmem178b (transmembrane protein 178B)
- Jph1 (junctophilin 1)
- Rprd1a (regulation of nuclear pre-mRNA domain containing 1A)

Gene list: mmu-miR-673-5p
